# KLF13 (KLF transcription factor 13)

Organism: Homo sapiens
Source: ChEA3 tissue library, cervix
Content: genes co-expressed with the factor in samples of this tissue

Co-expressed genes (300):
NHSL3, ACTN4, FLOT2, SAP130, MFN2, UCK2, LRRC61, SRF, RCC2, RNF220, LARP1, SH3BP5L, PPP5C, NUMBL, GATAD2A, PSMD3, MTSS2, PIAS4, PRPF19, MAP4, RP11-438J1.1, SLC41A1, TNPO3, HNRNPUL2-BSCL2, TTLL12,
THRA, MGAT5, DHX33, ZNF865, CMTM1, GNA11, ARHGAP35, SLC38A12, TAOK2, KRT86, LASP1, RAB35, CHTF8, HNRNPUL1, GORASP2, PBX2, LRP11, NOP9, NLRP6, PODXL, CALR, RHBDL3, MAPKAPK2, NELFB, ERI3,
GSK3A, ANO7, TAF5L, CASC3, A4GALT, NMT1, SLCO2A1, UCP3, ANKS1A, CDIP1, MAPK3, ARF3, ONECUT2, B4GALT7, TAB1, WNK1, ZSWIM5, SLC27A4, TBX20, ABL1, IKZF4, COL4A3, PIGCP1, TMEM185A, ZNF488,
BP-2171C21.5, ANKRD52, GMPPA, WASF2, CAPNS1, BAZ1B, MED1, PDE1C, ZNF768, PARP1, ZNF592, GABRQ, PRR12, KIAA2013, RAPGEF1, B4GALT2, PFN1, SLC35F3, ELF4, KIF1C, ZDHHC3, C1orf198, WHRN, MTMR12, RP13-685P2.7,
RPRD2, RP4-730K3.3, KIRREL1, ZMIZ2, ATP5MC1P6, RBMS1P1, FLII, CDR2L, ELK1, RTL6, AVPR2, AMMECR1LP1, RGP1, CNOT3, IQCE, SRCAP, MLLT1, GTPBP6, XPO6, IPO13, PACSIN2, HOXB9, YIPF2, ZC3H7B, RP11-17P16.2,
VPS37C, TCF20, PEG10, ST8SIA3, SRRM2, MTA2, SZRD1, RP11-443P15.2, CDKN2A, SIX2, ARHGEF11, RASA3, GAREM1, SNX18P7, MROH5, SLC25A23, PLD2, ATG9A, IP6K1, CTC-295J13.3, CCT7P1, WDR5, U2AF2, TBC1D13, DOLK,
ZBTB12, MOB3C, SMARCC1, SCAF1, ZCCHC2, ZDHHC9, RP11-927P21.12, USP5, PREB, AURKC, AMIGO3, GLIS1, AK2, SNX12, GLI2, SH3GL1P1, RACGAP1, GATA1, LRP5, GPC1, KDELR2, MINDY4, DVL3, FSCN1, KCNIP3,
CLPTM1, DLL3, CTU1, METTL27, GGT8P, HDGF, PNMA5, ANGPTL8, GGT4P, ZNF29P, SURF4, BCORL1, HIRA, TEAD4, LMNB2, ASB13, WNT7B, RNF187, FKBP4, MEF2D, ATP13A2, CTC-493P15.2, MRTFA, CDC25B, MTCYBP14,
FURIN, CD276, RP11-831F12.3, LMNA, PRRC2A, SOCS7, CLN6, DDI2, CSNK1G2, ARRB2, SMG7, RPS6KA1, ENDOG, NCOA6, PIK3C2B, WFDC12, RP11-255A11.4, CPNE2, TRIM26, FN3KRP, GIT1, TMEM109, NFIC, WDR82, B4GALNT1,
MTMR1, HSPB1, CLDN2, MINK1, S100A3, UBTF, RP11-527L4.9, SEC24C, FAM219A, E2F1, SSRP1, SPINK13, LSM14B, ICMT, TMED9, ARF1, GPR107, RAP1AP, PFKP, MYO1C, ALDH3A2, PDE2A, COLGALT1, MYOCD, CELSR3,
UBQLN1, RPEL1, ZNF787, PRPS1P2, FGFRL1, SH2B2, HSFX2, VANGL1, MARK2P9, KRT17P7, METTL13, TCAP, YKT6, IMPDH1, LDLRAP1, LAS1L, CTD-2138O14.1, AC013410.1, IGFL1P1, AC006011.4, PDIA3, ZBTB7B, UBA1, NHERF1, TSSK3,
CCM2, POLDIP3, CIZ1, INO80E, GUCD1, RP11-20I20.1, NCOR2, EIF4HP1, AC013410.2, ACP2, PTPRT, TBCAP2, DNAAF5, RNF40, DUX4, EIF5A, ANP32CP, PHB1, DNAI2, HDAC1P2, KDM3B, RP13-279N23.2, PIAS3, DUSP14, ARPC4
